Phenotype: stomach fundus hypertrophy
Species: Mus musculus
Database: Mouse Genome Informatics, Mammalian Phenotype annotations of single-gene genotypes
Description: increase in the bulk size of the stomach fundus due to cell enlargement or accumulation of fluids
Identifier: MP:0010786
Synonyms: gastric fundus hypertrophy
Parent terms: is a abnormal stomach fundus morphology

Genes whose perturbation gives this phenotype (1):
- Prkg1 (protein kinase, cGMP-dependent, type I): Prkg1<tm1Hfm>/Prkg1<tm1Hfm> PMID:9606187
